Organism: Rattus norvegicus
Source: Gene Ontology annotations
Aspect: biological process
Evidence codes: IBA biological aspect of ancestor; IDA direct assay; IEA electronic annotation; IMP mutant phenotype; ISO sequence orthology; ISS sequence or structural similarity

Genes annotated directly (14):
- Ttc1 (tetratricopeptide repeat domain 1): involved in, IEA
- Casp12 (caspase 12): involved in, IBA
- Tslp (thymic stromal lymphopoietin): involved in, IBA; ISO
- Il17ra (interleukin 17 receptor A): acts upstream of or within, ISO | involved in, IEA; ISO
- Tnfrsf1a (TNF receptor superfamily member 1A): acts upstream of or within, ISO | involved in, ISS
- Osm (oncostatin M): involved in, IBA; ISO
- Htr2a (5-hydroxytryptamine receptor 2A): involved in, IMP PMID:23362947
- Il33 (interleukin 33): involved in, IBA; ISO
- Cebpa (CCAAT/enhancer binding protein alpha): involved in, IEA
- Cd47 (Cd47 molecule): acts upstream of or within, ISO | involved in, IEA; IBA
- Tlr2 (toll-like receptor 2): involved in, IMP PMID:30877771; ISO
- LOC100909977 (leukocyte surface antigen CD47-like): involved in, IEA; IBA
- Mir126b (microRNA 126b): involved in, IDA (occurs in spinal cord) PMID:25724143
- Gpsm3 (G-protein signaling modulator 3): acts upstream of or within, ISO | involved in, IBA

Genes annotated directly: involved in, IEA; ISO (17):
App, Ccl7, Cebpb, Ifi35, Il16, Nfkbiz, Nlrp10, Nmi, Pycard, Ripk1, Snca, Stat3, Tgfb1, Tlr6, Tlr7, Tlr9, Trpv4

Genes annotated directly: acts upstream of or within, ISO (8):
Prkca, Il17rb, Adora3, Sucnr1, Stat5b, Fabp4, Ctss, Stat5a

Genes annotated directly: involved in, ISO (47):
- Mapk13 (mitogen activated protein kinase 13)
- Ets1 (ETS proto-oncogene 1, transcription factor)
- Lpl (lipoprotein lipase)
- Mir181b1 (microRNA 181b-1)
- Casp1 (caspase 1)
- Map3k8 (mitogen-activated protein kinase kinase kinase 8)
- Ccn4 (cellular communication network factor 4)
- Mefv (MEFV innate immunity regulator, pyrin)
- Tnfsf18 (TNF superfamily member 18)
- Gna14 (G protein subunit alpha 14)
- Tlr3 (toll-like receptor 3)
- Nlrp1a (NLR family, pyrin domain containing 1A)
- Casp4 (caspase 4)
- Wnt5a (Wnt family member 5A)
- Dhx9 (DExH-box helicase 9)
- Pdcd4 (programmed cell death 4)
- Tnfsf4 (TNF superfamily member 4)
- Ddt (D-dopachrome tautomerase)
- Clock (clock circadian regulator)
- Mir144 (microRNA 144)
- Nkg7 (natural killer cell granule protein 7)
- Il1rl1 (interleukin 1 receptor-like 1)
- Ccl9 (C-C motif chemokine ligand 9)
- Ifng (interferon gamma)
- Ldlr (low density lipoprotein receptor)
- Mir181b2 (microRNA 181b-2)
- Syk (spleen associated tyrosine kinase)
- Mir21 (microRNA 21)
- Cd74 (CD74 molecule)
- Cx3cl1 (C-X3-C motif chemokine ligand 1)
- Mir22 (microRNA 22)
- Serpine1 (serpin family E member 1)
- Lilra5 (leukocyte immunoglobulin like receptor A5)
- Setd4 (SET domain containing 4)
- Tlr4 (toll-like receptor 4)
- Lgals2 (galectin 2)
- Lgals1 (galectin 1)
- Gsdmd (gasdermin D)
- Ccl1 (C-C motif chemokine ligand 1)
- Adam8 (ADAM metallopeptidase domain 8)
- Tnip1 (TNFAIP3 interacting protein 1)
- Ccl24 (C-C motif chemokine ligand 24)
- Agt (angiotensinogen)
- Tradd (TNFRSF1A-associated via death domain)
- Ccr1 (C-C motif chemokine receptor 1)
- Il1b (interleukin 1 beta)
- Nfkbia (NFKB inhibitor alpha)

Genes annotated directly: involved in, ISS; IEA; ISO (7):
Abcc1, Ninj1, S100a8, Nlrp3, Ccl3, Mdk, Il13

Genes annotated directly: involved in, ISS; ISO (14):
Zbp1, Hyal2, Nlrp6, Ptger4, Pde2a, Gpr4, Ccr2, Napepld, Gzmk, Zp3, S100a9, Camk2n1, Fem1a, Il18

Further genes annotated to more specific terms (75):
- C3 (complement C3)
- Mapk1 (mitogen activated protein kinase 1)
- Csf1r (colony stimulating factor 1 receptor)
- Zdhhc9 (zDHHC palmitoyltransferase 9)
- Fcgr1a (Fc gamma receptor 1A)
- Npy5r (neuropeptide Y receptor Y5)
- Mir92a2 (microRNA 92a-2)
- Zdhhc5 (zDHHC palmitoyltransferase 5)
- Kars1 (lysyl-tRNA synthetase 1)
- Fcer1g (Fc epsilon receptor Ig)
- Gbp4 (guanylate binding protein 4)
- Pla2g4a (phospholipase A2 group 4A)
- Ffar3 (free fatty acid receptor 3)
- Nupr1 (nuclear protein 1, transcriptional regulator)
- Ctsc (cathepsin C)
- Fcer1a (Fc epsilon receptor Ia)
- Ccl5 (C-C motif chemokine ligand 5)
- Lrrk2 (leucine-rich repeat kinase 2)
- Ido1 (indoleamine 2,3-dioxygenase 1)
- Park7 (Parkinsonism associated deglycase)
- Ccr5 (C-C motif chemokine receptor 5)
- Ptgs2 (prostaglandin-endoperoxide synthase 2)
- Clec16a (C-type lectin domain containing 16A)
- Ptger3 (prostaglandin E receptor 3)
- C2cd4b (C2 calcium-dependent domain containing 4B)
- Tafa3 (TAFA chemokine like family member 3)
- Igh-6 (immunoglobulin heavy chain 6)
- Alox5ap (arachidonate 5-lipoxygenase activating protein)
- Btk (Bruton tyrosine kinase)
- Tac1 (tachykinin, precursor 1)
- Lta (lymphotoxin alpha)
- Grn (granulin precursor)
- Pla2g3 (phospholipase A2, group III)
- Plcg2 (phospholipase C, gamma 2)
- Tnf (tumor necrosis factor)
- C2cd4a (C2 calcium-dependent domain containing 4A)
- Il6 (interleukin 6)
- Cd81 (Cd81 molecule)
- Mir92a1 (microRNA 92a-1)
- Mapk3 (mitogen activated protein kinase 3)
- Vamp8 (vesicle-associated membrane protein 8)
- Aoc3 (amine oxidase, copper containing 3)
- Cd24 (CD24 molecule)
- Ccr7 (C-C motif chemokine receptor 7)
- Bpifa1 (BPI fold containing family A, member 1)
- Mif (macrophage migration inhibitory factor)
- Kcnn4 (potassium calcium-activated channel subfamily N member 4)
- Ffar2 (free fatty acid receptor 2)
- Gbp1 (guanylate binding protein 1)
- Traf2 (Tnf receptor-associated factor 2)
- Lbp (lipopolysaccharide binding protein)
- Igg-2a (gamma-2a immunoglobulin heavy chain)
- Pik3cg (phosphatidylinositol-4,5-bisphosphate 3-kinase, catalytic subunit gamma)
- Cd28 (Cd28 molecule)
- Casp3 (caspase 3)
- Traf1 (TNF receptor-associated factor 1)
- Tnfrsf11a (TNF receptor superfamily member 11A)
- Fcgr2a (Fc gamma receptor 2A)
- Trem2 (triggering receptor expressed on myeloid cells 2)
- Klk1 (kallikrein 1)
- LOC134481532 (low affinity immunoglobulin gamma Fc region receptor III)
- Tnfsf11 (TNF superfamily member 11)
- Rps19 (ribosomal protein S19)
- Adora2b (adenosine A2B receptor)
- Stap1 (signal transducing adaptor family member 1)
- Snx4 (sorting nexin 4)
- Gbp2 (guanylate binding protein 2)
- RT1-A2 (RT1 class Ia, locus A2)
- Cnr1 (cannabinoid receptor 1)
- Gbp5 (guanylate binding protein 5)
- Mir206 (microRNA 206)
- Pde5a (phosphodiesterase 5A)
- Ttbk1 (tau tubulin kinase 1)
- Mmp8 (matrix metallopeptidase 8)
- Vamp7 (vesicle-associated membrane protein 7)

GO term: positive regulation of inflammatory response
Any process that activates or increases the frequency, rate or extent of the inflammatory response.
Identifier: GO:0050729
Synonyms: up regulation of inflammatory response; up-regulation of inflammatory response; upregulation of inflammatory response
Parent terms: is a positive regulation of defense response; is a positive regulation of response to external stimulus; is a regulation of inflammatory response
Regulates: positively regulates inflammatory response
Child terms with annotated genes: positive regulation of acute inflammatory response (39); positive regulation of chronic inflammatory response (5); positive regulation of inflammatory response to antigenic stimulus (20); positive regulation of leukotriene production involved in inflammatory response (1); positive regulation of respiratory burst involved in inflammatory response (2); positive regulation of inflammatory response to wounding (3); positive regulation of pyroptotic inflammatory response (11); positive regulation of neuroinflammatory response (18); positive regulation of histamine secretion by mast cell (4)
